GO term: regulation of neuronal action potential
Species: Mus musculus
Database: Gene Ontology annotations
Description: Any process that modulates the frequency, rate or extent of action potential creation, propagation or termination in a neuron. This typically occurs via modulation of the activity or expression of voltage-gated ion channels.
Identifier: GO:0098908
Parent terms: is a regulation of transmission of nerve impulse; is a regulation of action potential
Regulates: regulates neuronal action potential
Child terms with annotated genes: negative regulation of neuronal action potential (5); positive regulation of neuronal action potential (4)
Aspect: biological process
Evidence codes: IBA biological aspect of ancestor; IEA electronic annotation; ISO sequence orthology; ISS sequence or structural similarity

Genes annotated directly (5):
- Fgf12 (fibroblast growth factor 12): involved in, ISS; IEA; ISO
- Fmr1 (fragile X messenger ribonucleoprotein 1): involved in, ISS; ISO
- Nalf1 (NALCN channel auxiliary factor 1): involved in, IEA; ISO
- Trpa1 (transient receptor potential cation channel, subfamily A, member 1): involved in, ISO; IEA
- Unc80 (unc-80, NALCN activator): involved in, IBA; ISO

Genes annotated directly: involved in, ISO (5):
Chrna5, Ifng, Mtnr1b, Nalcn, Unc79

Further genes annotated to more specific terms (8):
- Cntnap2 (contactin associated protein-like 2)
- Gba1 (glucosylceramidase beta 1)
- Gpr35 (G protein-coupled receptor 35)
- Kcnc4 (potassium voltage gated channel, Shaw-related subfamily, member 4)
- Npy2r (neuropeptide Y receptor Y2)
- Pawr (pro-apoptotic WT1 regulator)
- Pyy (peptide YY)
- Rapgef4 (Rap guanine nucleotide exchange factor (GEF) 4)
